# RNA modification

Organism: Canis lupus familiaris
Source: Gene Ontology annotations
Aspect: biological process
Evidence codes: IEA electronic annotation

The covalent alteration of one or more nucleotides within an RNA molecule to produce an RNA molecule with a sequence that differs from that coded genetically.

Genes annotated directly: involved in, IEA (15):
CDK5RAP1, DKC1, METTL16, PUS1, PUS10, PUS3, PUS7, PUS7L, PUSL1, RPUSD1, RPUSD2, RPUSD3, RPUSD4, TRUB1, TRUB2

Further genes annotated to more specific terms (131):
MPST TRMT10C CMTR1 LOC479708 METTL4 THG1L ZCCHC4 NSUN6 URM1 AICDA TRMT10B TRMT1L TRMT13 TYW5 ADAR TPRKB NSUN5 MRM1 ELP2 FTSJ1 NSUN2 TRMT112 LOC119868259 RAMAC DIMT1
SLC35F2 ADARB1 ALKBH1 NAT10 A0A8I3NFT6 QNG1 FBL DTWD2 DUS2 YRDC TRMT44 CTU1 TRMU METTL25B ALG9 OSGEP APOBEC3Z1 A0A8I3PNT1 NSUN3 OSGEPL1 FASTKD2 APOBEC3Z3 TFB2M A0A8I3Q3B3 MTO1
RNMT CTU2 MEPCE A0A8I3MW03 DUS1L TRMT61A TRIT1 QTRT1 NAF1 LOC607384 ADAT2 TRMT1 MRM3 THADA METTL14 DTWD1 LOC612605 METTL5 A0A8I3RV63 HNRNPAB APOBEC2 ALKBH8 PTCD1 WTAP NOP2
A0A8I3PGD2 DUS4L TARBP1 LARP7 TRDMT1 BCDIN3D GTPBP3 WDR4 METTL15 A0A8I3Q4U9 A1CF DUS3L TGS1 ADARB2 CDKAL1 MOCS3 FBLL1 ADAD1 ADAD2 ELP5 QTRT2 MTFMT TP53RK QTGAL ELP6
EMG1 TRMT9B ALKBH7 LOC100683646 TRMT5 TRMT10A ELP3 FTSJ3 THUMPD2 HSD17B10 LOC478072 ELP1 TSR3 TFB1M SEPSECS THUMPD3 LAGE3 BUD23 A0A8I3Q0Z9 METTL1 NHP2 WDR6 THUMPD1 DALRD3 JMJD6
ELP4 METTL3 APOBEC1 TRMT6 NOP10 RBM47

Identifier: GO:0009451
Parent terms: is a RNA metabolic process; is a macromolecule modification
Child terms with annotated genes: rRNA modification (31); RNA methylation (54); pseudouridine synthesis (17); tRNA modification (86); base conversion or substitution editing (13); mRNA modification (20); oxidative RNA demethylation (3); snRNA modification (7); mitochondrial RNA modification (10); RNA acetylation (1)
